Organism: Canis lupus familiaris
Source: Gene Ontology annotations
Aspect: biological process
Evidence codes: IBA biological aspect of ancestor; IEA electronic annotation

Genes annotated directly (3):
- ABT1 (activator of basal transcription 1): involved in, IBA; IEA
- NOP9 (NOP9 nucleolar protein): involved in, IBA; IEA
- TBL3 (transducin beta like 3): involved in, IEA

Genes annotated directly: involved in, IBA (4):
- RCL1 (RNA terminal phosphate cyclase like 1)
- UTP23 (UTP23 small subunit processome component)
- UTP20 (UTP20 small subunit processome component)
- PDCD11 (programmed cell death 11)

GO term: endonucleolytic cleavage in 5'-ETS of tricistronic rRNA transcript (SSU-rRNA, 5.8S rRNA, LSU-rRNA)
Endonucleolytic cleavage within the 5'-External Transcribed Spacer (ETS) of a tricistronic rRNA transcript that contains the Small Subunit (SSU) rRNA, the 5.8S rRNA, and the Large Subunit (LSU) rRNA in that order from 5' to 3' along the primary transcript. Endonucleolytic cleavage within the 5'-ETS of the pre-RNA is conserved as one of the early steps of rRNA processing in all eukaryotes, but the specific position of cleavage is variable.
Identifier: GO:0000480
Parent terms: is a endonucleolytic cleavage of tricistronic rRNA transcript (SSU-rRNA, 5.8S rRNA, LSU-rRNA); part of maturation of SSU-rRNA from tricistronic rRNA transcript (SSU-rRNA, 5.8S rRNA, LSU-rRNA)
